intellectual developmental disorder, autosomal dominant 42
Homo sapiens, GenCC gene-disease validity submissions

Identifier: MONDO:0014855

Genes (1):
- GNB1 (G protein subunit beta 1): moderate (autosomal dominant, Ambry Genetics); definitive (autosomal dominant, Ambry Genetics); definitive (autosomal dominant, ClinGen) PMID:27108799 PMID:27668284; definitive (autosomal dominant, Illumina) PMID:27108799 PMID:28087732; 4 more
